# CISPLATIN

Organism: Homo sapiens
Source: Harmonizome dataset DGIdb Drug Targets 2026
Set type: drug
Association: protein-drug associations by data aggregation and curation
Measurement: association by data aggregation

A diamminedichloroplatinum compound in which the two ammine ligands and two chloro ligands are oriented in a cis planar configuration around the central platinum ion. An anticancer drug that interacts with, and forms cross-links between, DNA and proteins, it is used as a neoplasm inhibitor to treat solid tumours, primarily of the testis and ovary. (Chemical Entities of Biological Interest Ontology, CHEBI_27899)

Genes (163):
SPTAN1, DDX25, GSTM4, OVOL2, NHLH1, DRAM1, SEMA6A, CSNK2A3, RARS1, ERCC1, DFFB, OSGEP, TMEM43, MUTYH, MLLT3, ERCC4, FXN, DCBLD1, ACTL6A, MYO1H, UBE2I, SYNE3, GALNT18, MT1F, KRT20,
WFS1, ERCC2, GALNT14, MTHFD1, BIRC7, CLCN6, BLMH, NPTXR, GPX5, FANCA, TRAF3IP2, ATP7B, PPP1R13L, FANCC, GADD45A, CDC25C, ARID1B, MDH2, POLR1G, MECP2, MSH2, ATP7A, CD44, CDH17, CERS6,
H2AC25, ACSS2, FASLG, GCLC, XRCC3, GCLM, ADH1C, RAD51C, HEXB, STAT1, GABPA, MT1H, ATRX, XRCC5, XRCC1, BRCA2, CGA, RRM1, ASS1, GSTT1, CYBA, MAP3K1, GRP, ALDH2, CCL2,
AQP9, ERCC6, TP73, NF2, LIF, HMGB1, ABCC5, CD80, ATR, ABCC4, TPMT, HSPA8, SLC22A1, SLC19A1, BRCA1, DDIT3, MYCN, MGMT, XIAP, SMARCA4, TLR4, CYP2C8, E2F1, GGT1, GSTP1,
IL6, IFNG, ANPEP, CCND1, FAS, GNAS, CD274, DNMT1, BCL2, NRG1, AURKA, HSPA4, TGM2, CASP3, PLAU, RAF1, TP53, TYMS, CHEK1, TRPA1, FGFR3, ATM, HTR4, CXCR4, BIRC5,
MAPK8, MDM2, ABCC1, NTRK2, BAX, PRL, MYC, PTEN, CSF2, RB1, PIK3CA, HRAS, G6PD, TNF, APEX1, KRAS, TOP1, ALK, NRAS, PPARD, FGFR1, HIF1A, RECQL, RGS4, MPHOSPH8,
ESR1, KAT2A, EGFR, ALOX15, CBX1, IDH1, HPGD, KDM4E, ALDH1A1, HSD17B10, MAPT, NFE2L2, EHMT2

Link: https://dgidb.org/results?searchType=drug&searchTerms=CISPLATIN
